Organism: Homo sapiens
Source: Enrichr library Rare Diseases GeneRIF Gene Lists
Set type: genes associated with a disease
Resource: https://www.ncbi.nlm.nih.gov/gene/about-generif

Genes (49):
- RELA (RELA proto-oncogene, NF-kB subunit)
- IL1B (interleukin 1 beta)
- BIRC5 (baculoviral IAP repeat containing 5)
- KRIT1 (KRIT1 ankyrin repeat containing)
- SLC1A3 (solute carrier family 1 member 3)
- BRAF (B-Raf proto-oncogene, serine/threonine kinase)
- RLN2 (relaxin 2)
- ATP2A3 (ATPase sarcoplasmic/endoplasmic reticulum Ca2+ transporting 3)
- PTN (pleiotrophin)
- TPT1 (tumor protein, translationally-controlled 1)
- KIT (KIT proto-oncogene, receptor tyrosine kinase)
- HRH4 (histamine receptor H4)
- TSC2 (TSC complex subunit 2)
- CCND1 (cyclin D1)
- RARB (retinoic acid receptor beta)
- APC (APC regulator of Wnt signaling pathway)
- FGFR1 (fibroblast growth factor receptor 1)
- CDKN2A (cyclin dependent kinase inhibitor 2A)
- NKX2-1 (NK2 homeobox 1)
- MLC1 (modulator of VRAC current 1)
- NES (nestin)
- IDH1 (isocitrate dehydrogenase (NADP(+)) 1)
- GATA6 (GATA binding protein 6)
- TTR (transthyretin)
- TSC1 (TSC complex subunit 1)
- SHBG (sex hormone binding globulin)
- CHI3L1 (chitinase 3 like 1)
- CXCL12 (C-X-C motif chemokine ligand 12)
- KIAA1549 (KIAA1549)
- FOXJ1 (forkhead box J1)
- HEPACAM (hepatic and glial cell adhesion molecule)
- NHERF1 (NHERF family PDZ scaffold protein 1)
- ANOS1 (anosmin 1)
- DCC (DCC netrin 1 receptor)
- ERCC2 (ERCC excision repair 2, TFIIH core complex helicase subunit)
- PRAF2 (PRA1 domain family member 2)
- CDX2 (caudal type homeobox 2)
- NTN1 (netrin 1)
- TP53 (tumor protein p53)
- ABCB1 (ATP binding cassette subfamily B member 1)
- SLC1A2 (solute carrier family 1 member 2)
- OLIG2 (oligodendrocyte transcription factor 2)
- MTOR (mechanistic target of rapamycin kinase)
- CXCR4 (C-X-C motif chemokine receptor 4)
- PRKCA (protein kinase C alpha)
- SFN (stratifin)
- ECRG4 (ECRG4 augurin precursor)
- CDH1 (cadherin 1)
- GFAP (glial fibrillary acidic protein)

Gene list: Cerebral ventricle cancer
